# NKX2-6 (NK2 homeobox 6)

Organism: Homo sapiens
Source: ChEA3 tissue library, colon
Content: genes co-expressed with the factor in samples of this tissue

Co-expressed genes (300):
SAGE2P, KRTAP4-16, RP11-696F10.1, RP5-901A4.5, ALG1L11P, CRABP2, AC084121.17, HSPE1P21, DEFB136, CTD-2537I9.19, AC010492.4, RP11-431K24.2, AP000351.3, CRLF1, FAM90A25P, CRIP1P1, RP11-539E17.3, AC009237.6, RP11-472G23.3, TMEM59L, PRR23D2, ZDHHC20P3, KRTAP4-9, SYTL3, PRRT4,
RP11-416H1.1, PRR23D1, RP5-866L20.2, FAM90A14, RP11-496I2.8, ZNF503, MTATP6P21, RP11-393M18.5, NEIL2, FOXO1B, RP1-144C9.2, HSFY1P1, PALM3, RP11-296L22.7, RP11-463M16.5, TPRX2, GAD1, AC092384.1, TAFA3, LRRC3C, GABRD, RAC3, RPL39P33, WNT3A, RP11-616M22.9,
CD164L2, FTH1P26, RP11-463C8.5, RP11-326C3.4, ELOCP18, LL0XNC01-177E8.2, CUEDC1, GH2, KRT32, GBX1, SPEM2, PYY3, ISYNA1, C1QL4, NKX6-1, AF038458.4, OTX1, CTD-2011G17.1, ICAM5, TMEM97P1, LARP7P3, EIF4A1P12, PACSIN3, GNAI1, FDXR,
RP11-622A1.1, GSC2, CDH22, BFSP1, B4GALNT1, CTB-60B18.22, ERICH2, RP11-494O16.3, FBXO2, ARHGEF10, CTD-3244O18.5, SPOCK3, OR5S1P, RP11-365P13.6, FAM90A5, HTR6, NMU, GTF2F2P2, SYNGR3, PPM1J, RP11-5P18.11, RP11-10G15.4, RP11-599B13.8, UBE2H, SLC22A31,
MAGEB2, PCNPP3, SUMO2P19, RP11-40F6.1, KCNH3, FAM90A15, CNN2P10, AC053503.2, LGI3, ATP4A, ADAM11, CTC-756D1.1, CT45A7, GNAI2P1, FRMD5, PBK, DUSP4, M1AP, IRGC, MAPK12, DKK1, RP11-359B20.5, GTSF1, RP11-305F5.2, LARGE2,
ZNF385B, FBXO44, RP11-114H23.3, AC027124.2, KHSRPP1, CBX1, RP11-461O14.3, ARHGEF19, DDB2, CYCSP19, UBE2V1P4, MPP2, AC072052.7, RP11-746P2.5, TRBV8-2, RP11-290L1.7, GTF2E2, KRTAP5-6, CCDC63, GSTM3P1, AL008723.1, B3GAT3P1, KRTAP15-1, RP11-14J16.1, CCDC124,
CYP3A51P, OR11I1P, CNN2P6, VWA5B2, FBXL16, MEIOSIN, MAD2L2, ASIC1, RPLP0P1, PDLIM1P2, RP11-644F5.17, NXN, GAMT, IFNL4P1, RP5-865E18.2, RP11-169I9.2, CTB-60B18.23, RPL7L1P13, CILP2, LHX2, AC123900.2, CBX6, TRIM51JP, MBD3L3, LMX1B,
PLEKHH3, RP3-481F12.1, PRAME, FGF6, IGF2BP3, CGB7, CTB-50L17.10, CST6, CTB-60B18.6, TMEM151A, RP11-571I18.2, GRIN2C, RP3-461F17.1, PITX3, CFAP144P1, RP11-6F2.3, CCDC166, CGB2, DHFRP2, EPN2, RP11-1079J22.1, SYT3, GCM2, DIRAS1, C17orf58,
CCDC42, DLX4, C2CD4C, ARMC12, POLB, GPX4, S100A2, TRMT112, PRLH, RASGEF1A, SACK1D, EIF1P4, CUEDC2, GPR161, HMG20B, PRSS30P, IL13, RP11-113K21.3, LLNLF-191C12.1, CTB-14A14.2, NPTXR, CUTC, LL0XNC01-37G1.2, GS1-383H3.6, RP11-589M4.2,
CTD-2206G10.2, SYCE3, TK1, TNNT1, ISCA1P4, MRPL28, RP11-311H10.7, ERI1, RBP7, CH17-38B12.4, KREMEN2, TMEM278, SAE1, FXR2, CHD5, RP11-803B1.3, RP5-1033K19.2, GRAMD4P4, GALR2, TUBG1, RP5-1047A19.6, STMN3, HIGD1AP4, HABP4, USP9YP34,
RP5-1014O16.10, AP000593.5, FAM131C, DUTP4, TRIM43CP, RP11-537H15.4, NPM2, FSTL5, CACNA2D2, PGBD4P6, TAF9P3, RPS29P6, KIFC1, CSN3, CTD-2008P7.5, MAPT, GINS4, OR4S2, RP11-1113L8.7, ONECUT3, DNAAF3, NAT14, HEXIM2, MTND6P33, RP11-144A16.5,
ANKRD19P, ACOT7, EIF4EBP2P1, RP11-490D19.11, NLGN2, KCNJ12, LMTK3, NDUFB4P7, BMP4, RP11-349A22.3, ART5, PPID, ADGRB1, GEMIN2P1, AC005786.3, HMGB3P26, CT47A10, CT47A2, CT47A3, CT47A4, CT47A5, CT47A8, CT47A9, TOP1MT, AL355480.1
